# GO0001102 rna polymerase ii activating transcription factor binding

Organism: Mus musculus
Source: miEAA, miRWalk GO mature

microRNAs (29):
- mmu-miR-181a-5p
- mmu-miR-324-3p
- mmu-miR-335-5p
- mmu-miR-17-5p
- mmu-miR-15a-5p
- mmu-miR-34b-5p
- mmu-miR-9-5p
- mmu-miR-297a-5p
- mmu-miR-16-5p
- mmu-mir-132
- mmu-miR-140-5p
- mmu-miR-26a-5p
- mmu-miR-23b-3p
- mmu-miR-301b-3p
- mmu-miR-136-5p
- mmu-miR-103-3p
- mmu-let-7b-5p
- mmu-miR-122-5p
- mmu-miR-27b-3p
- mmu-miR-758-3p
- mmu-miR-24-3p
- mmu-miR-7b-5p
- mmu-miR-340-5p
- mmu-miR-451a
- mmu-miR-19b-3p
- mmu-miR-223-3p
- mmu-miR-134-5p
- mmu-miR-425-5p
- mmu-miR-132-3p
